Organism: Gallus gallus
Source: Gene Ontology annotations
Aspect: biological process
Evidence codes: IEA electronic annotation

Genes annotated directly: involved in, IEA (30):
- AGTR1 (angiotensin II receptor type 1)
- AVPR1B (arginine vasopressin receptor 1B)
- AXL (AXL receptor tyrosine kinase)
- CD4 (CD4 molecule)
- CD81 (CD81 molecule)
- CTSB (cathepsin B)
- DAG1 (dystroglycan 1)
- EPS15 (epidermal growth factor receptor pathway substrate 15)
- GAS6 (growth arrest specific 6)
- GPR15 (G protein-coupled receptor 15)
- GRK2 (G protein-coupled receptor kinase 2)
- HYAL2 (hyaluronidase 2)
- INSR (insulin receptor)
- ITGAV (integrin subunit alpha V)
- ITGB3 (integrin subunit beta 3)
- LRP1 (LDL receptor related protein 1)
- LRP4 (LDL receptor related protein 4)
- MYH10 (myosin, heavy chain 10, non-muscle)
- MYH9 (myosin, heavy chain 9, non-muscle)
- NECTIN1 (nectin cell adhesion molecule 1)
- NECTIN3 (nectin cell adhesion molecule 3)
- NPC1 (NPC intracellular cholesterol transporter 1)
- NRP1 (neuropilin 1)
- PLSCR1 (phospholipid scramblase 1)
- SIVA1 (SIVA1 apoptosis inducing factor)
- SLC20A2 (solute carrier family 20 member 2)
- SLC7A1 (solute carrier family 7 member 1)
- SMPD1 (sphingomyelin phosphodiesterase 1)
- XPR1 (xenotropic and polytropic retrovirus receptor 1)
- ZNF639 (zinc finger protein 639)

Further genes annotated to more specific terms (5):
CATSPER4, CAV1, CAV2, PIKFYVE, TPCN2

GO term: symbiont entry into host cell
The process by which a symbiont breaches the plasma membrane or cell envelope and enters the host cell. The process ends when the symbiont or its genome is released into the host cell.
Identifier: GO:0046718
Parent terms: is a symbiont entry into host; part of viral life cycle
Child terms with annotated genes: receptor-mediated endocytosis of virus by host cell (5); endocytosis involved in viral entry into host cell (6)
